Gene set: abnormal potassium ion homeostasis
Species: Mus musculus (genes given as human orthologs)
Database: Harmonizome dataset MPO Gene-Phenotype Associations
Description: anomaly in the processes involved in the maintenance of an internal equilibrium of potassium ions within the body or between a cell and its external environment (Mammalian Phenotype Ontology, MP_0011978)
Link: http://www.informatics.jax.org/searches/Phat.cgi?id=MP:0011978
Set type: phenotype
Association: gene-phenotype associations from phenotyping studies of knockout mice
Measurement: association by various assays depending on phenotype

Genes (65):
ACE, ADAMTS1, ADCY6, AGT, AGTR1, AKR1B1, AR, ARRB2, ATP12A, ATP6V0A4, BABAM2, BSND, CASQ2, CLDN7, CLN3, CYB561, CYFIP2, CYP11A1, CYP11B1, CYP11B2, CYP4A11, FPGS, FXYD4, GUCA2B, HNF4A,
HSD11B2, IFT20, KCNJ12, KEL, LIX1L, LOC102723475, MC2R, MYBPC3, NEDD4L, NR3C2, PDE6B, PHEX, PHTF2, PIK3C2A, POU3F3, REN, RHCG, RYR1, SCNN1B, SCNN1G, SCTR, SECISBP2, SGK1, SLC12A1, SLC26A3,
SLC2A9, SLC4A11, SLC5A2, STK39, TFCP2L1, TGFB1, TXNIP, UMOD, UPK2, USH1C, VAV3, VDR, WNK4, WWOX, ZBTB20
